GOBP_HETEROTYPIC_CELL_CELL_ADHESION
Mus musculus, MSigDB 2026.2.Mm, GO biological process

heterotypic cell-cell adhesion

Exact source: GO:0034113

Members (64):
- Il10 (interleukin 10)
- Cd44 (CD44 antigen)
- Itgb7 (integrin beta 7)
- Itgb1 (integrin beta 1 (fibronectin receptor beta))
- Dsc2 (desmocollin 2)
- Cd48 (CD48 antigen)
- Cd2 (CD2 antigen)
- Apoa1 (apolipoprotein A-I)
- Cd200r1 (CD200 receptor 1)
- Itgb2l (integrin beta 2-like)
- Itga2b (integrin alpha 2b)
- Il1rn (interleukin 1 receptor antagonist)
- Thy1 (thymus cell antigen 1, theta)
- Cd200 (CD200 molecule)
- Cxadr (coxsackie virus and adenovirus receptor)
- Perp (PERP, TP53 apoptosis effector)
- Cd200l1 (CD200 molecule like 1)
- Itgax (integrin alpha X)
- Fga (fibrinogen alpha chain)
- Fgb (fibrinogen beta chain)
- Ager (advanced glycosylation end product-specific receptor)
- Izumo1 (izumo sperm-egg fusion 1)
- Icam4 (intercellular adhesion molecule 4)
- Bmp7 (bone morphogenetic protein 7)
- Ptprc (protein tyrosine phosphatase receptor type C)
- Myadm (myeloid-associated differentiation marker)
- Madcam1 (mucosal vascular addressin cell adhesion molecule 1)
- Cd47 (CD47 antigen (Rh-related antigen, integrin-associated signal transducer))
- Fgg (fibrinogen gamma chain)
- Jam3 (junction adhesion molecule 3)
- Gcnt2 (glucosaminyl (N-acetyl) transferase 2)
- Itga5 (integrin alpha 5 (fibronectin receptor alpha))
- Ctnna3 (catenin alpha 3)
- Dsp (desmoplakin)
- Il1b (interleukin 1 beta)
- Skap1 (src family associated phosphoprotein 1)
- Itga7 (integrin alpha 7)
- Pkp2 (plakophilin 2)
- Vcam1 (vascular cell adhesion molecule 1)
- Adipoq (adiponectin, C1Q and collagen domain containing)
- Tnfaip3 (tumor necrosis factor, alpha-induced protein 3)
- Jup (junction plakoglobin)
- Ninj1 (ninjurin 1)
- Parva (parvin, alpha)
- Mapk7 (mitogen-activated protein kinase 7)
- Itgad (integrin, alpha D)
- Klf4 (Kruppel-like transcription factor 4 (gut))
- Alox15 (arachidonate 15-lipoxygenase)
- Itgav (integrin alpha V)
- Gldn (gliomedin)
- Nrcam (neuronal cell adhesion molecule)
- Sirpa (signal-regulatory protein alpha)
- Itgb3 (integrin beta 3)
- Itga4 (integrin alpha 4)
- Nfasc (neurofascin)
- Lck (lck proto-oncogene, Src family tyrosine kinase)
- Sell (selectin, lymphocyte)
- Dsg2 (desmoglein 2)
- Wnk1 (WNK lysine deficient protein kinase 1)
- Rnase10 (ribonuclease, RNase A family, 10 (non-active))
- Itgb2 (integrin beta 2)
- Mbp (myelin basic protein)
- Map2k5 (mitogen-activated protein kinase kinase 5)
- Tnf (tumor necrosis factor)
